regulation of centrosome cycle (GO:0046605)
Caenorhabditis elegans, WormEnrichr library GO Biological Process GeneRIF Predicted zscore

Set type: genes predicted for the term from their co-expression with genes already linked to it

Genes (200):
hcp-1 szy-20 unc-59 act-2 gla-3 picc-1 cdk-2 tpxl-1 swsn-7 B0205.1 wdr-5.1 zipt-11 cye-1 dog-1 csb-1 ulp-2 plk-1 sur-2 cgh-1 K09E3.7 npp-7 lin-54 set-14 isw-1 rfc-3
rsa-2 dnsn-1 mcm-2 samp-1 orc-3 mrg-1 ced-9 tlk-1 ing-3 jhdm-1 rif-1.1 W06B4.1 cdl-1 Y4C6B.1 C27C12.3 oops-1 meg-4 gld-3 htz-1 sgo-1 sun-1 swsn-1 scc-3 mex-5 tres-1
lag-1 C50B6.3 gck-2 ung-1 ccz-1 puf-6 hrpk-1 nemp-1 gfl-1 mcm-7 capg-1 dscc-1 tag-266 ced-2 T07F8.4 zyg-12 Y77E11A.7 rae-1 brc-1 mex-6 tbp-1 mcd-1 hda-1 pri-1 lex-1
tba-1 hrpa-1 ced-4 aph-1 set-21 ced-3 ccr-4 H04D03.2 pcn-1 nrd-1 panl-3 spn-4 nse-1 tdpt-1 pola-1 mbk-2 puf-5 cyk-4 spdl-1 cdc-25.2 par-2 sup-17 asd-1 mcm-3 scc-1
nmat-2 zif-1 H14E04.2 oma-2 Y48G1C.8 npp-10 tam-1 F41G3.6 hcp-4 wee-1.3 top-2 cdt-2 mat-1 ani-1 hel-1 pbrm-1 C27D9.1 hrpf-2 W03C9.2 nasp-2 deps-1 vrk-1 mis-12 npp-8 pid-3
F19B10.5 hrpr-1 hpl-2 lsd-1 mes-4 fzy-1 brf-1 meg-1 hsr-9 grld-1 cya-1 rnp-8 rcor-1 efl-1 ntl-9 chin-1 cpb-3 nefr-1 apx-1 cdt-1 gon-14 zen-4 rad-51 dsh-2 swsn-2.2
C09H10.5 lin-53 orc-4 cyb-1 C50E3.5 orc-1 lem-4 meg-2 Y37E11AL.3 tbb-1 cdc-25.1 ergo-1 rnr-1 mex-1 pqn-59 R09F10.3 ari-1.4 F36D4.5 tcab-1 haps-1 mes-1 icp-1 bub-3 sumv-1 dpff-1
pup-2 swsn-6 hmg-20 pos-1 attf-2 tbc-20 pig-1 hcp-6 unc-61 ifet-1 sam-4 psf-3 lsy-22 exo-3 xpo-1 cdk-1 rpb-3 egg-3 mip-2 chk-1 zwl-1 ccep-97 fsn-1 C50F2.2 wdr-5.3
